Organism: Macaca mulatta
Source: Gene Ontology annotations
Aspect: biological process
Evidence codes: IEA electronic annotation

Genes annotated directly (1):
- GATA5 (GATA binding protein 5): involved in, IEA

GO term: positive regulation of cardiac endothelial to mesenchymal transition
Any process that activates or increases the frequency, rate or extent of cardiac endothelial to mesenchymal trnasition.
Identifier: GO:0062000
Parent terms: is a positive regulation of cell differentiation; is a positive regulation of multicellular organismal process; is a regulation of cardiac endothelial to mesenchymal transition
Regulates: positively regulates cardiac endothelial to mesenchymal transition
